Organism: Homo sapiens
Source: Enrichr library Rummagene kinases
Set type: gene sets mined from supplementary tables of open-access papers
Resource: https://rummagene.com/

Genes (126):
S100A8, CEACAM5, EFHC2, PTPN2, YWHAH, CD209, CCDC200, ANKRD13D, FPR2, EXT1, MARCO, NLGN4X, ENPP2, PKD1L3, FGD6, XRCC4, PSG3, CTSB, FCGBP, TGFBR1, PSG7, CTSC, MPP1, KIFC3, TYMP,
S100A9, BCL3, GPRC5B, GPRC5C, FPR3, PIM1, TPM4, FPR1, NEURL2, CTSV, IER3, IQSEC1, PSG4, NAMPT, SLC38A7, CR1L, PSAP, PRR11, SEMA4B, ATF5, BASP1, PSG1, HEG1, EIF4G3, ANKDD1A,
EPB41L3, PLTP, GNA13, VASP, VCAN, ST18, RHOU, FAM20A, KIAA0232, DNASE1L1, SLC2A3, PLSCR1, SLC16A7, CEACAM6, NLGN4Y, PROS1, LGMN, CEACAM1, HIVEP1, IL4I1, CR1, THBS1, CHST15, SLC2A14, PLAU,
ARHGAP25, HMOX1, PSG6, C9, CEACAM7, CTSL, P4HA1, NAIP, CD55, RNF149, H2BC18, GRB2, DAAM2, TGFBI, CD14, TRIM32, FSIP1, FCER1G, FCGR3A, BATF, TFRC, PSG9, HBEGF, CCL2, PLEK,
EEPD1, PSG8, PCNX1, STARD8, ADAM32, WDFY3, HIF1A, CLTA, PRKCA, LRP1, ARL4C, FCGR3B, CREM, CTSA, SPP1, NRP2, ABLIM3, TSTD2, PEPD, CABYR, WIPI1, CLEC7A, PRR5L, TMEM163, NIBAN2,
PRKAG1

Gene list: PMC9528698-NIHMS1835045-supplement-Supp Table 44 15.Xlsx-Control TTN-Gene TTN
Study: PMC9528698
